Regulon: EIN3 binding targets
Species: Arabidopsis thaliana
Database: Plant Cistrome DAP-seq (O'Malley et al. 2016)
Family: EIL
Product: Ethylene insensitive 3 family protein
GEO sample: GSM1925288
Assay: DAP-seq on native, methylated leaf genomic DNA
Peaks: 1209
Target rule: peak summit from 1,000 bp upstream to 200 bp downstream of the gene start

Genes with a peak near their start (381):
A/N-InvB, AAE17, ABCG38, ADS1, AGP12, AGP14, ALA1, AOC2, AOX1D, APR1, APR3, ARA12, ARGOS, ARI5, ARL, ARLA1C, ARSK1, AT1G04480, AT1G05740, AT1G05925, AT1G05930, AT1G09421, AT1G09520, AT1G10770, AT1G11930,
AT1G12030, AT1G13930, AT1G14940, AT1G15385, AT1G15450, AT1G17310, AT1G17400, AT1G19000, AT1G21520, AT1G24160, AT1G24220, AT1G25320, AT1G26208, AT1G26916, AT1G26930, AT1G27470, AT1G27480, AT1G31485, AT1G32700, AT1G32763, AT1G33607, AT1G33610, AT1G43320, AT1G44941, AT1G49570,
AT1G49800, AT1G49940, AT1G50110, AT1G53633, AT1G55205, AT1G60580, AT1G61550, AT1G61880, AT1G62240, AT1G62420, AT1G62450, AT1G64561, AT1G65541, AT1G66475, AT1G68330, AT1G74458, AT1G77220, AT1G77670, AT1G78810, AT1G79870, AT1G80140, AT2G01020, AT2G01021, AT2G01023, AT2G03250,
AT2G04740, AT2G09795, AT2G12935, AT2G14690, AT2G17280, AT2G20710, AT2G20870, AT2G21480, AT2G24380, AT2G24390, AT2G24970, AT2G25312, AT2G25482, AT2G27310, AT2G27830, AT2G30430, AT2G32487, AT2G32560, AT2G34185, AT2G34950, AT2G35215, AT2G35250, AT2G35260, AT2G35820, AT2G36950,
AT2G39360, AT2G43470, AT2G44070, AT2G46192, AT2G47550, AT3G01472, AT3G04150, AT3G05390, AT3G05400, AT3G09250, AT3G11390, AT3G11690, AT3G11773, AT3G11850, AT3G13030, AT3G13830, AT3G15140, AT3G15359, AT3G18700, AT3G19100, AT3G19520, AT3G20460, AT3G24093, AT3G24100, AT3G26870,
AT3G41761, AT3G45285, AT3G48030, AT3G49960, AT3G53820, AT3G54250, AT3G55665, AT3G55672, AT3G55677, AT3G56200, AT3G56720, AT3G57400, AT3G58230, AT3G59890, AT3G60580, AT3G60790, AT3G61678, AT3G61680, AT3G61947, AT4G01650, AT4G02715, AT4G03410, AT4G03728, AT4G03827, AT4G07932,
AT4G12150, AT4G14930, AT4G15545, AT4G16355, AT4G18450, AT4G18680, AT4G20080, AT4G22050, AT4G23040, AT4G23050, AT4G23110, AT4G23510, AT4G23720, AT4G26220, AT4G27290, AT4G29260, AT4G29630, AT4G29710, AT4G34270, AT4G34272, AT4G34280, AT4G39150, AT4G39160, AT4G39670, AT5G01734,
AT5G02550, AT5G03100, AT5G03750, AT5G07572, AT5G07842, AT5G07850, AT5G11310, AT5G11400, AT5G12270, AT5G12323, AT5G12340, AT5G12890, AT5G13500, AT5G14430, AT5G16740, AT5G17760, AT5G17830, AT5G18470, AT5G19890, AT5G20170, AT5G20181, AT5G24040, AT5G26220, AT5G26710, AT5G27790,
AT5G27800, AT5G35475, AT5G38400, AT5G40460, AT5G41430, AT5G41440, AT5G43175, AT5G44580, AT5G47380, AT5G48990, AT5G49690, AT5G49700, AT5G49750, AT5G50335, AT5G50805, AT5G51890, AT5G54720, AT5G57567, AT5G57760, AT5G58790, AT5G59190, AT5G64190, ATH13, AtHB23, ATMPK13,
ATTRX4, ATU2AF65A, BAS1, BCAT-1, BETAG4, BFT, bHLH093, BIN2, BMY3, BRG3, BSK9, BZR1, CAF1a, CBL6, CDR1, CEP3, CHX6B, CPK2, CPK22, CPR5, CPSF30, CRA1, CUL2, CYC3B, CYCP3;2,
CYP704B1, CYP709B3, CYP71B14, CYP94B1, CYSC1, DFL2, DG1, DIN2, EBF1, EBF2, EDS1, EGL3, ERD15, ERD6, ERF2, ERS1, ERS2, ETR2, FATB, FEY, FLA11, FLS2, FUT4, GATL10, GLP7,
GLR1.1, GPAT3, GRF3, GSTU1, HB-1, HB1, HB16, HD2C, HEI10, HTA12, IPT5, LETM2, LLG2, LOX5, LSU1, LSU2, LSU3, LSU4, LZF1, MAKR2, MAPKKK14, MIR166a, MIR395d, MIR399b, MIR778,
MIR863, ML5, MSRB5, MYB77, NAC080, NAC088, NAC100, NAC3, NBR1, NCBP, NHL2, NIMIN-3, NPH3, NPY4, NVL, OCT6, OHP2, ORC1A, PA2, PAC1, PAM1, PDE329, PDF1A, PFT1, PIA1,
PP2C5, PRA1.B3, PRA1.H, PRH75, PRHA, PTR5, PWP2, PYD4, QWRF8, RALF1, RALFL18, RMA1, ROC5, ROPGEF12, ROPGEF3, RPS15, RR5, RSH3, SAE1A, SAUR9, SBP1, SCAR2, SD1-29, SDG21, SHM7,
SHN1, sks5, SLD2, smB, SMC3, SNI1, SPA3, SSL4, STP14, STP4, STR18, SULTR1;3, SWEET11, SYP72, TPS4, TTL1, UBC17, UBC20, UBC29, UCL1, UDG4, UNE2, VOZ1, VPS11, VSR4,
WIH2, WPP3, WRKY69, XTH11, XTH31, ZYP1b
